Systemic capillary leak syndrome
Homo sapiens, Enrichr library Rare Diseases GeneRIF ARCHS4 Predictions

Set type: genes associated with a disease
Resource: https://www.ncbi.nlm.nih.gov/gene/about-generif

Genes (200):
CRTAP, AFAP1L1, NDST1, SEC14L1, FLII, NUCB1, AKT1, RHOB, CALR, IL13RA1, B4GALT5, EPB41L2, TMBIM1, CHMP4B, GRINA, IGFBP4, TGOLN2, TRIM8, PLXND1, ARAP3, GNS, TRIP10, NIBAN2, GAA, ZDHHC5,
ATRN, IGFBP7, FOSL2, FURIN, TMEM127, ADD1, TNIP1, GPR107, CAPN2, SEC61A1, ANO6, PALM2AKAP2, RHOC, PNPLA6, PEAR1, ESAM, PECAM1, MAPKAPK2, RAB11FIP5, CLIC4, TIMP2, ECE1, COL18A1, CYFIP1, TBC1D2B,
LASP1, APLN, MYH9, CDC50A, SNX9, MGAT1, MMP14, CHPF2, MYO1C, FMNL3, JCAD, CDC42BPB, RRBP1, COL4A2, LAMA4, EPAS1, RASIP1, EFEMP1, TGFBR2, CAPNS1, EHD2, RRAS, APLP2, PXDN, ECSCR,
MCAM, PFKFB3, SASH1, CRIM1, MINK1, LRP10, GASK1B, SH2B3, FLT1, PDGFB, A2M, TMEM63B, SURF4, TACC1, ACTN4, WDR1, ACVRL1, FLNB, TSC22D2, ADGRL4, CTNNA1, SPARC, RAB5B, MMRN2, SCARB2,
LRRC32, NID1, IGF2R, ATXN7L3, CDK13, ITGB1, IL6ST, PLOD1, TJP2, PTTG1IP, HDLBP, ARHGEF11, RALB, MPRIP, H6PD, TRIP12, DENND5A, GNB1, NOMO2, LAMP1, NFE2L1, CTNND1, CDH5, HSPG2, TFE3,
TTYH3, HTRA1, ISY1-RAB43, ADGRF5, FNDC3B, TSPAN9, MYOF, DLL4, CD81, VWF, PICALM, CLIP2, NOMO1, COL4A1, SELENON, LAMC1, SPTBN1, GNA12, ABLIM3, LAMB1, SDF4, DAB2IP, CD93, ZC3H7B, ABL1,
ROBO4, SUPT6H, VIM, EHD4, PLVAP, ITGA5, RP11-123C5.5, RAB5C, LRP1, PXDC1, GNAI2, MAP4, RPS6KA2, ARHGAP29, TLN1, GJA4, LAMB2, CLEC14A, MAP4K4, TAOK2, ENG, ARHGEF17, PTPRB, HYAL2, SLC12A4,
APP, NACC2, PLEKHM2, DOCK6, PVR, TNS3, ARHGEF2, ARHGAP31, ACTN1, TIE1, KCTD12, SPSB1, GANAB, TRIO, DOCK4, TPP1, SKI, TPM4, ADAM9, MSN, SIRPA, ACTR2, BCL6B, PIP5K1C, DVL3
